MYC_A549_hg19_1 (part 1 of 2)
Homo sapiens, Harmonizome dataset ENCODE Transcription Factor Binding Site Profiles

Set type: transcription factor binding site profile
Association: gene-transcription factor binding site profile associations by binding of transcription factor near transcription start site of gene in cell line
Measurement: transcription factor DNA-binding by ChIP-seq

Genes (3823):
CLCF1 DLEU2 UBA1 E4F1 EIF4E2 THOC5 GOLGA5 MGA ZNF518A FAM120C UBE2Q2 DLX4 SGPL1 HNRNPD POGK FZD8 MIR3175 TM9SF2 ZNF628 PFKL PLEKHN1 SAMD13 MFN1 NUDT5 CCT7
EPB41L4B CUL9 DEGS1 SHTN1 MIR1293 LENG9 HERC2P2 CHAMP1 MTPAP PSCA PHB1 DDX54 MPC1 ENC1 SLC6A9 ANKRD18B RPSA FLJ13224 IFT38 CABP1 ZNRF3 RRP1 CIRBP-AS1 PTPRG INSR
RBM12 METAP1 KCTD5 TMEM80 ZNHIT2 TXNDC5 L2HGDH UBIAD1 GLRX3 MYO9A AFG3L2 H3P6 TEX264 FOXO3 DEPDC5 SNHG10 PCNT SNX30 ARHGEF28 LRRFIP2 NIPSNAP1 CALM1 MIR2861 TFAM MRPS16
FERMT2 CERK RMI1 CLCN2 MATR3 HNF1A DCUN1D5 EXOSC7 MTAP MGME1 UTP15 PCBP2 RMDN3 RPL36A-HNRNPH2 BRD3 SLC25A20 TLCD1 LOC389247 MIR4453 PCID2 KLF11 RFESD MSTO1 MIR3180-4 BCL7A
ATAD3A TDG TELO2 CCDC92 RPS11 PRKDC MIR3199-2 SREBF1 IPPK DUSP8 CLTC SEC16A CASD1 IKBKG EEF1D PXT1 SMARCAD1 RPS4Y1 YIPF3 TMEM129 PARP3 CEP63 SNHG15 SNORD74 DPY19L4
IRX3 ACVR2B TYMP CAD SNORD58A USP7 NUP210 ZNF318 C2orf76 FUNDC2 C9orf40 LTV1 TCERG1 PJVK YPEL1 SGSM2 MYG1 SECISBP2 HSPE1 LOC100288842 SRSF2 ELP1 UBAC1 ZNF202 EPS8L2
FNDC3B SNRK SNORA26 ITFG2 HMGB1 TAF8 MOB3A PMS2P5 AEBP2 TMEM51 NFKBIA YTHDF1 MIR3199-1 PFAS MRPS34 MAFK G3BP2 SLC7A1 DNAJC2 CASP9 JKAMP SLX9 TOMM20 DYM RPS5
GGACT ZNF574 OGG1 ST3GAL4 EEA1 SLC2A1 TMEM51-AS1 CHGB ZC3H15 MIR210 ZNF596 CASC3 SNORD35A IPO13 NDUFAF8 PTBP1 BMP8B PYCR2 ATL1 UBE3C ACTR3B TBCK RBBP7 MTF1 C2CD2
NT5C PVT1 CENPU RNASEH2B PARD6B SMIM19 STAG1 NUDT3 SLC9B2 CCR10 RSPH3 MAN1A2 RRS1 LINC01465 SH2D5 INO80 CTNNB1 ZNF391 SLC7A5P1 FAM185A GALE ARMC3 TMEM186 PDS5A ANAPC1
PREP CAMSAP2 SNAPC3 ATP1A1 ZFP36L2 FUS SRSF7 LONRF3 RPL31 PITPNB CNIH1 RPL19 DTWD1 ESR2 COTL1 WIPF1 TUBA4B SNHG8 CTSA LDHA MUC1 EIF4G1 NDUFS7 CDC42EP1 UBE2Q2P1
AKAP8 ACLY CBX3P2 ATM TAF2 CUL1 CADM1 IBA57 PIP4P2 NPRL3 YDJC ATP5F1D PIGZ CDKN2AIP NOTCH1 MITF TIPE1 POP1 OBI1 TIGD1 ZNF26 LRRC8E MECR MCRIP1 ENKUR
NELFCD JADE2 SIK3 KIF21A ZNF503-AS2 KIF13A LOC113230 LINC00235 SCLY RTBDN PPA1 ANAPC10 MED4 SERPINE2 ANKRD40 FPGS ZFP91 MIR4505 ZNF41 SCML2 ZNF692 ATP5ME TXN SNHG12 PLD6
PIGX DOC2A CCDC107 E2F1 RPLP2 EXOSC5 EEPD1 EFNB3 ANKRD18A GAS5 NSMCE4A S100PBP MIR636 POC1A C3orf52 ASB9 QKI LRRC27 EIF3K CIZ1 AGAP3 RUVBL1 REX1BD RHOF POLR3G
KRI1 HNRNPDL S100A11 C17orf75 ADGRA3 HMCES MRPL3 SERPINE1 CNKSR2 RPS10 MRPS5 PPIH PRKY ATP6V1D NPM1 PRDM15 ADGRB2 SLC39A11 ACP1 SGTA AKAP7 TADA2A NOM1 DTL MTCL3
LNPEP PRR7 SEPT5-GP1BB HEMK2 AFG2B GTF2I MAPKAPK5-AS1 PRMT1 YWHAQ IRF2BP2 CCDC47 PFN2 MIR3656 NADK2 RASD2 VSIR C1orf50 LMNB1 PRELID3B AP3M2 MSN MIR711 LAMC1 CATSPERD ARV1
DIRAS1 MPDU1 SLC44A1 EIF2AK1 USP27X PYGB TRIM59 BAIAP2L2 AMPD2 PTDSS2 ZFP91-CNTF SNORA16A HMMR POGLUT1 ZNF787 BTF3L4 CIPC SNORD110 PIF1 TRAPPC6A EDEM1 CISH ELOVL1 UHRF1 USP2
FBXO32 TUT7 HDAC2 SPHK2 C6orf52 HSPA9 SLC25A22 MBNL1 GFER KLHL7 TMCC1 TSEN2 FLJ37035 PTRH2 CYP1A1 SCN5A PLEKHA3 RNF214 PAFAH1B2 FCHSD2 SNRPA1 SNORD12C THNSL1 HMGN2 TRIM28
ZBTB7B LAP3 ATP6V0A2 SNORD26 ZNF10 RBM3 SREK1 YEATS2 MARCKSL1 HLX SSX2IP ZNF384 NELFA TCEA1 UBE2F SINHCAF SH2B3 TPM2 CALM3 DCAKD PPP1CC DNAJC16 ELOB NDUFB11 TBCEL
LOC100131655 EIF3B SRRM2 MAPK12 CCDC6 FGF8 ME2 ABCA3 ZFX CABIN1 CBX2 TMEM184A PPIL1 POLR1D ZWILCH UBFD1 IMPACT LPCAT1 PSMG1 ZNF114 NOL12 SLC39A13 ZNF496 MIR4683 TAF9
TIGD5 H2AC15 PPARGC1B SRSF6 RNU11 GRSF1 VPS26B PXK FAM13A RPL3 TM4SF1 AVEN RBFOX2 HEATR1 ANKRD13D NCOR1 SFI1 MCUR1 BORCS5 CSNK1E ZDBF2 SIRT5 GM2A HAGH RPS8
CAPZB SNORD27 MIR1282 NUCLEOLIN ZBED3 RPS10-NUDT3 TNFRSF10A-DT EXOSC3 H4C11 MIAT SAP25 SLC33A2 ZNF704 ZDHHC24 KARS1 NKIRAS1 UQCC2 SNORA44 AP2A2 ZNF668 MRPL23 RNF44 TRMT2A FBH1 RAB36
CCT6A PDCD5 ACOT2 CNPY3 CTIF KCTD18 EXOSC2 PACRGL TMEM147 RSAD1 CALB2 PIGW UTP6 SMYD5 GART DUSP9 SIRAL1 LOC100287042 GOLIM4 UBTD2 LRWD1 TSC22D1 MTREX SPOUT1 SNORA71E
AIMP1 H2AX ZNF827 NME2 SLC25A10 RPL35 LOC100630923 MED11 TMEM87B PWP2 NR0B1 BEND3 LUC7L3 VMAC ABHD14A-ACY1 PUSL1 DCP1A ACTR8 CCNDBP1 NME6 DCPH1 STOM PDGFA ING5 CDCA8
YARS1 FABP5P3 ALDH18A1 USP25 MICOS10 SRSF10 SMAD2 ANP32E INTS10 CHKB-CPT1B SMG1 COL4A5 MRPL38 ZNF554 C5orf24 NSD1 GBE1 YTHDC2 SCFD2 LOC286059 IPO7 KIAA0232 SMAD3 TRAPPC9 ARPP19
NCK1 TPD52L2 ZNF767P BMP2K KRIT1 ERICH1 PC MIR3663 EIF3J NAA25 NFIC YWHAG ENDOG DUSP12 LCORL MRPL42 SUPT3H PMAIP1 RPL32 SNRPB SMAGP CDHR2 VEGFA PDAP1 CEP131
ZFR IGFBP1 DDX3X E2F6 TTC13 TMEM120B C19orf12 RLIM DHRS13 WDR74 CCT4 PAIP1 MTHFS PAN3-AS1 SEC61A2 FAR1 DCXR DYRK3 SMDT1 SEC31A TJP1 NAXE SCNN1G SNORD25 RYBP
FITM2 RRP12 RNASEH1 DYNLT2 DHRS4 P2RX5 POP7 PRRT2 HDAC4 SEC61G UTP11 MCM3AP-AS1 TK1 METTL5 GIT1 SFT2D2 ALKBH8 RPL5 NDUFAF2 UBE2D4 STARD9 PDPR N4BP3 RPIA C8orf82
SLC16A6 AUP1 SYCE2 NDUFAB1 SCARNA13 PLEC DRAP1 UBALD1 ALDH1B1 RWDD1 FDPS CSE1L DDX6 RHBDF2 TIGD4 TRIM14 DTX3L KLF16 CCDC88C NAA15 RNMT GUSB TMEM187 MIR1908 FAM86C1P
TRIM65 MIR3618 KRABD4 EIF2B3 MST1P2 SLC39A6 SNORD42B ANKRD42 KLHDC4 SNORD50A ZNF621 BRWD1-AS1 TPCN1 DNAAF4-CCPG1 RRP9 TMEM18 TRAPPC6B METAP1D QSOX2 PYCR3 SNORD18A ZNRF2 SPIN3 SNHG1 TTC33
MIR1292 SNRPD2 CD63 DGAT2 EPB41L4A-AS1 NRAS SNORA9 MIR718 CDK13 JADE1 CERCAM MIB1 TMEM185B PPIL6 TAF5L FNIP1 SRSF11 PTCD1 TXNL4A DLK2 HLF RPH3AL ZBTB44 B3GAT3 DAP
BTG3 KIF2A MIR1306 AHNAK2 ADSL TMEM268 ZNF23 PARP2 USP12 HNRNPA1 ZNF800 RYK ETV6 MLPH NISCH MIR153-1 CTPS1 NADK OPRL1 HOOK3 SNF8 SNORD45A RPS3 SNORA84 WWC2-AS2
CRLF3 FOXN2 ZBTB5 H3-3A MYCBP2 SIGMAR1 CITED2 MTCH2 EIF4EBP3 SH2D4A YIF1A MRPL21 JOSD1 TXNDC12 TRERF1 GPATCH4 RMND5B RAB11A THUMPD1 DGCR8 RCE1 ANAPC16 ULBP3 CNDP2 TIMM50
LOC652276 SLC38A6 GINM1 PNPT1 RRP15 RAE1 TGIF2-RAB5IF CCDC122 TBL2 RIC1 RPP40 HLTF FOXD2 C1QTNF1 BCAP31 MIR29A DLAT PRKRA QTRT2 KPNA1 STAT1 EIF4EBP1 APRT LOC644961 MIX23
PFDN2 REL ANGEL1 LOC100130691 XPO4 OGT LOC728323 DMAC2L ACTL8 CCNB1IP1 SF3A3 SNUPN ABCB10 PINK1 PCSK7 DHX9 CLN3 MRPL40 PA2G4 AFG2A PAGR1 RBAK RBPJ GABRB3 PON2
RMP64 BEST4 RBFA RPS21 NIFK NOP58 FTCDNL1 LINC01547 TTF2 SLC20A1 ZFTA GEN1 CLASRP DHX34 NOXA1 WNT2B SERP1 SYT17 LSM7 FAM201A KREMEN2 BUD13 ZC2HC1C MTHFD1L IRF2BPL
IER2 VPS37D S100A13 PAFAH1B3 ZNF783 IDE ATAD2 FGFBP3 SERF2-C15ORF63 LRPPRC IST1 POLM PDCD11 RNH1 TMEM242 E2F2 SMAD5-AS1 POLE2 USO1 PDSS1 COPZ1 MMP17 PLAGL2 SCAP WDR13
HNRNPR SEC14L1 LIN7B JRK EIF3A PREX1 TCF3 NTRK3 COX15 SLC43A2 AHSA2P PRKAB2 EPCIP-AS1 RPF2 CDK9 ATAD1 CPSF3 BCAT2 CD44 TMEM14C CDK4 PTCD2 CCDC9B RNF114 DDX5
EIF2AK2 TMSB10 SUGP2 CLUH HDHD5-AS1 FBXO17 STAT3 ARB2A AFDN-DT PFN3 BIRC5 MCMBP SEPTIN6 PWWP2B TMED7-TICAM2 DNAJC5 NOP16 SDAD1 PPP2R3C CAGE1 TBCC PPP1R13B PVR NMRAL1 THOP1
PTGR2 LINC00526 MIR4651 CCDC85B SYCP2L MIR17 B3GALNT2 ATRIP ORAI1 RPS20 DPY19L3 FBXL4 PM20D2 TSKU CARS1 FLJ21408 MIR1469 NSMF RPL22L1 TBC1D5 TMEM177 CEBPA TPRN GDAP2 PLP2
BOD1 AIMP2 LMNA AQP11 CDC16 TMED7 UBE2K LDOC1 TAF1 ATXN2L SNORD68 NOL7 RAB12 P2RX5-TAX1BP3 ZNF444 NHP2 RABGGTB STK4 TBX3 UNC93B1 RPL7L1 SNHG7 URB1 SMIM11 RUSC1-AS1
MRPS27 MPST FKBP5 SLC25A51 SP9 CST3 PRTG ZCCHC7 CCDC66 MTG2 ISG20 TIPARP ATIC RCN1 CELF1 DNAJA2 TOR1A USP1 PPIF REXO4 EP400P1 IRS2 DCUN1D3 GEMIN5 LAPTM4B
GRWD1 SETD6 SERF2 MEX3D PPIA FNDC8 MRPL4 MYLK-AS1 STK32C LHX2 RNF187 EEF1AKMT3 GATM IL32 RFC4 CUTC AP4E1 TIMMDC1 EPM2A LOC389765 ZDHHC3 BCAT1 TIGD2 LOC440028 MIR4674
FDXACB1 HIGD1A TUBB4B RNU6ATAC FKBP9 IFT140 ALG13 EIF5B RPL29 INGX ZNHIT6 ATXN2 RBM43 SLC25A17 PRDM10 ZSWIM7 PTPRS CMTM7 SLC2A4 DDX50 MCM7 UBA52 CAPZA2 CREB3L4 HPRT1
SCAF1 MACIR INPP5A DYNLL1 FLYWCH1 CASTOR1 PSMA2 DARS1 ABCD1 DCAF11 SNORD60 NCBP1 MOB4 URGCP AHSG TRMU CMC1 NOLC1 PCCB B4GALT2 JMJD6 DIAPH1 ACBD6 CTTN ARHGAP1
POLR1B SELENOH NTSR2 INTS12 FARSA TOP1MT TATDN1 TRPC4AP LDHB ANGPTL5 NDUFA7 YBX2 WDR31 HCN2 MIER2 MYL12B ZBTB10 BMS1 NAA30 SMG9 ZDHHC8BP FAM50A SPDYA PTCD3 PCOTH
RNF207 PMM2 RELT ABHD14B DRG2 QSER1 NSUN4 HOXB9 AKAP11 RPL24 PARD3 MEX3B SEPHS1 RUSF1 SH2B1 COMTD1 WDR4 LETM1 ZBTB24 GEMIN8 HEY1 RPL9 MXD3 RPL21 CNNM1
XPOT SIAH1 ASB13 TMEM131L CHD1L UBE2F-SCLY SOCS5 SMPD2 CLK1 MICOS10-NBL1 UCK2 TMEM222 E2F4 SNAI1 SLC27A2 ANXA2 ZNF296 HSPA4 DSTYK TRAP1 SPOPL LSM14B GNPNAT1 STAMBPL1 ANAPC7
OAF BCKDHA RABGGTA IKBKB D2HGDH UAP1 MRPL1 TOP1 ATXN7L3 TNNC1 DNAAF8 HIRIP3 PPM1G RAD23A RPL10A OAZ1 TRAF2 HLCS CDK8 TST METAP2 NEMF CEBPD SLC25A45 VAV2
TEPSIN ZNF460 ARFIP1 NENF PPAN-P2RY11 RPS15 RPL30 FTO NETO2 COA7 RPS14 OXLD1 FAM20B ACY1 RAC3 TBL1X GTF3C2 RBX1 HDAC7 KIAA1549 MIR1204 UBR5 USP24 AFMID SCAMP3
SNORD93 PRKCE SLC22A3 SGMS1 SNORD104 BUD31 MIR1915HG FBL INTS14 PSMC4 CRELD1 ZNF503 ABHD13 RABEP1 HES4 ZNF638 DPH1 KDM4C NAF1 TSEN34 DBI IQGAP2 EDN1 WTIP PRKAA1
BZW2 GK5 TRNT1 SH3YL1 DDX28 UBAP2 MBD1 RPL23AP53 ZNF7 TRDMT1 ANAPC4 ADAMTS17 CARS2 CEP95 EFNA5 ZNF276 ARHGAP22 SNORA17A DIDO1 USP22 MYH9 TMEM14B UNG MRPL45 ALG5
VDAC1 RNF2 DHODH ADO GSTZ1 RRP8 DCAF13 MIR193A TXNDC9 NDUFC1 RPL38 DPY19L2 SNORD32A PNPO UBTD1 RBM14 TUFM SEMA4C MYDGF CLTCL1 USP43 PRELID3A ATPAF1 LIMS1 RBM17
TSPO SERBP1 NOA1 LINC01816 LMBRD2 ZBTB35 SCAMP1 ZNF146 RPS23 PDP2 DHTKD1 PRPF6 TLE3 COX16 SFXN2 DGLUCY TACO1 ITPA SAMD10 DIP2A UTP14A RAB10 FAM174C PET117 RPL23AP7
OSTC TSPAN4 HSPB1 ZMIZ1 PAAF1 NELFB TMEM41A NAB2 EIF1AX TXLNA STBD1 EIF2S1 NHLRC1 COXFA4 HTATSF1 CTC1 PGS1 KBTBD8 TRIM47 ZC3H4 MRPL48 PPA2 TENT4A LRRC58 KMT2A
GEMIN8P4 SMS KMT5B PPIB SFMBT1 UBE3A PCSK6 GBA1 DHDDS TBCD ATF6 WWP1 BTBD2 STOX1 CLMP DTYMK PAFAH2 STC2 RASA1 HSF2BP TMEM33 TMEM248 UBE3D SNORA50C ATXN3
RFX5 POLE TOMM70 PTPN2 RPL17 MARCHF6 SS18L1 CABLES2 POLR3C PREPL WDR17 NDUFAF3 TNFRSF10D XRN2 AK2 DNAJC9-AS1 PKD2 EHD4 LYAR PGP OLA1 HERPUD2 SLC1A5 HTATIP2 FAM86HP
AGMAT PPP4R3A KLHL8 SCAF4 WDFY2 CHCHD6 RPL4 C1orf226 MLKL EI24 FGFR4 KANSL2 NR6A1 SNORD35B VMA22 EBF1 CPNE7 CFDP1 LIN28B NOC3L DHX15 ARAP3 POLD1 MIR3191 MEF2D
FAM162A BLZF1 TAOK2 CARF MIR4453HG PGAP2 THUMPD2 PRELID1 CERS6 HGSNAT SFXN4 TBL1XR1 HECTD1 POLR1G EME2 RHBDD1 SLC3A2 EIF4A2 NUFIP1 ODC1 PRMT2IP METTL3 NUP62 SLC20A2 ABT1
CCDC77 CLP1 TLK2 HSPB9 CHN1 KIF9 SLC25A5 DNAJB9 DDX20 LRFN2 NSUN5 SETD4 RNF115 ASF1B BOK OSBPL3 RNF135 CDV3 MIR210HG EEF1E1-BLOC1S5 SDK1 RIOK1 ETS2 AKIRIN1 UFSP1
MMP24 BID UBE2G2 ZNF582 THAP5 ZDHHC5 TM9SF4 HAS2 MRTO4 ZNF490 SMARCA4 NOL6 MIF4GD MPHOSPH10 MXD4 SLC19A2 SNRNP70 ECSIT GTF3C6 DNA2 NUP88 TMCO6 DCAF10 NFIX WRAP53
SUGT1P3 CD151 KPNA6 QPCTL SDF4 NIT2 PTEN FBXL5 GSTCD UFM1 EIF5A SELENOO IGSF9 FOXO1 LSM14A GNL3L TARS1 DDX21 TTLL11 DNAJC11 REXO2 BAZ1B DEAF1 PSD3 CMTM4
UBE2I SNORA64 NRG2 KMT2D DUT ZIC2 ZNF282 MBLAC2 CBX5 PWP1 CNST HIVEP2 GABPB2 DCUN1D4 APP USP36 UBAC2 ZFYVE27 PUDP LRRC41 GCLC LNP1 MSL2 CAPN15 ADM
SNORD15A RPL23A RACK1 MTSS2 DPYSL3 MICAL2 NFE2L1 ZFPM1 DBP ATL2 PAPOLA AADAT EVA1C UIMC1 RBM28 ARHGEF12 FARSB LZTR1 FKBP11 UQCRH SLC12A9 HCFC1 SRD5A3 PNPLA6 NKX2-8
TMEM263 CCDC191 PSMA1 FLVCR1-DT MAPKAPK3 MIR301B CES2 PTGES2 EBPL RASSF7 QDPR BBX TUT4 PITPNA SRF SCAF11 CCDC171 ATG12 MIR3131 RPL36A PAWR RPL11 THADA ZNF141 FKBP4
TRIM45 TAF1B ECHDC3 EPOP KICS2 DCAF17 CILP CCNE1 DPH5 IPO4 PPAN ZMPSTE24 SNORA48 SLC71A1 RPLP0 TMEM220 MIF MIR130B NIT1 GRPEL1 CGREF1 INTS5 IFT46 TAF11 LOC100507373
HIBADH ARID1B ARMC6 MRPL15 RAB7A IPO11 GAB2 MESP2 RAPGEF3 ADORA2B BCL2L11 STKLD1 GPC1 GLRX5 OPA1 RFWD3 MAGI2 VEZT CDC123 ZBTB45 CCDC137 BEND6 THSD1 DIMT1 TASOR2
ARPC1B STX18 PUM3 MIR1915 MIR3180-5 WDR36 CLN6 B3GLCT TRAPPC12 DNPEP NDUFS1 USP31 DUSP14 COPS6 SLC9A3-OT1 ACTG1 ENTR1 VMP1 XBP1 CTU2 KCNC4 POU6F1 SNORD1C LSS MSH6
TIMM10 PLLP RAP2B ZNF706 MMAB SH3GL1 RAI1 SNORA71D SLC35B2 PTPN13 CPSF6 SLC27A1 SCAF8 PIMREG SLC5A3 RRAS CDC42EP2 HACD2 FMNL3 TBC1D16 APEX2 ZER1 WASL FLVCR1 TRNAU1AP
SMIM12 MAPK9 CYB5D1 CCDC78 PCBP1 C9orf43 ABCC4 PNMT DZANK1 TTC28-AS1 AP1AR PGAM5 OAT ABCC1 FAM86C2P LDLRAD3 CDK10 SPAG4 C1QBP USP32 HDGF MCM3 TMEM68 DNM1 MED17
CNBP ANKRD16 NR1D1 RNF7 UGGT2 STT3B VKORC1L1 ERLIN2 MIR4754 AASDHPPT HPS5 EEF1E1 PAM16 BOK-AS1 ZNF70 H2BC15 UQCC5 TSGA10 EIF2A LTBR MRPL27 TRAM1 EIF4A1 SLC19A1 METTL21A
SNX5 SSRP1 DDX47 MLXIP MEPCE TCOF1 LRP8 SLC35D4 POLA1 MRPS7 TSHZ1 MIR375 G3BP1 KNOP1 PHKA1 ARHGEF10 PGD CDT1 TFRC GALNT18 CORO1C CD164 NUP205 LOC100507600 KCNG3
EPC1 CLINT1 GLB1L2 GNB1 DNAAF10 GIGYF2 NME1-NME2 ANKS1A SLC25A39 ARHGEF16 CPSF4 PTBP3 FAM81A NDUFA6 IPMK FAM86DP DCTD THBS3 ZNF639 GLMN SKP2 HSBP1L1 PSMG4 SEC24B NCS1
RNF145 SEC61B MAN2C1 EEF2K FAM193B RPUSD1 RABL2A MIR1538 KHK GNL3 MIR4664 LIAS PLK3 FARP2 TRIM13 RPS25 NDUFB9 TRABD AHI1 RTF1 RAB3A CALR TCF12 VMA21 LOC148413
BTBD19 ZNF507 AMZ2 UBAC2-AS1 RSL1D1 PKP3 RNF6 SEC24D PPP1R3D FOXE1 FRA10AC1 GFI1B POLR1H SSBP4 AGO2 HYAL2 SERTAD2 CHMP1B FBXW9 NFKB1 PEX10 ARID3A UBE2V2 IDUA MRPS14
FBXO25 PSMB6 KCNK5 EIPR1 RNF34 UBE2J1 RSF1 WWOX SUGT1 PIGL CCDC112 RNF217-AS1 JAG2 HAS2-AS1 FOXP1 PGM2 TEX10 NUDT4B DUS3L PDCD2 FIS1 UBAP2L MIR4479 ACAP3 RPS28
KLHDC3 CATSPERG PPP3CB CBX3 EPN2 SNHG6 ALG3 PRSS27 GUCD1 SLC35D1 RPS2 AMER1 FERMT1 ZRANB3 GAPDH NTRK1 NT5DC3 CFAP184 SMCHD1 TUBGCP3 NSFL1C MTTP APOA1 RILPL1 CCT2
BTN3A2 SLC35H1 SNORD75 CCNL1 POLR2B DTNB TERF2IP ZNF280D IMMP2L MAP4 MIR4767 PHB2 TYSND1 SPCS3 RPS6KA5 MIR141 ZNF500 LPGAT1 EZR EMP3 RHPN2 TM2D3 CDC73 BRD9 CXCL5
